Fortified wine intake 100720
Homo sapiens, Enrichr library UK Biobank GWAS v1

Set type: genes mapped to variants associated with a trait
Resource: https://www.ukbiobank.ac.uk/tag/gwas/

Genes (269):
PTCHD3, POM121L12, JAKMIP1, CACNA1E, TBC1D5, SYNM, CARD18, FCHSD2, OR4N4, DIPK2A, ANK3, CDH11, PARVA, CARMIL3, LINC02089, PARD3B, CHRM2, KCNH5, TRIM42, CDH9, SLC22A24, ADGRL3, RASGRF1, KRT4, FZD8,
SH3BP4, CTPS2, AKT3, ITPR2, EPHA7, SEL1L2, MBOAT1, DCAF8L2, THSD7B, PFKP, SMARCA4, LRCH2, ADRA2A, CASK, TRIB2, CNOT6L, HYKK, FAM133A, CASP9, HTR1B, RGS18, NDP, FARS2, ALPI, RND3,
EPB41L4A-AS2, MELK, SPP2, SEPTIN2, TTC8, TOX, ATP6AP1L, CCND2, PLEKHG7, CTAGE1, KATNBL1, NKX3-1, CDK14, SLC39A11, RNF13, DDX53, SPATA16, OXR1, OPCML, ILDR2, LIG4, VANGL2, CASS4, TMEM64, C1orf52,
ERMARD, ARHGEF28, PRSS58, RASA2, PKP4, BEAN1, BTG3, NLGN4X, MX1, LRP1B, ZNF263, PCDH15, TOX2, SEPTIN14, SULF2, PRKCB, PITPNC1, CCDC15, VGLL1, STPG2, FTO, ATG16L2, EFHC1, DAPK2, MAT2B,
CADM1, RFWD3, CDH6, TP63, MSX1, SPACA7, RGS10, RORB, OR13F1, TLE4, FAM47B, CDH18, NOL10, NEIL3, ARNT2, KIF21A, FLI1, KTN1, DMD, SORBS1, TAFA5, TUSC3, MARCHF1, WSCD2, ZNF124,
KAZN, NDFIP2, KCNAB2, ALDH8A1, GOT1, PLEKHA6, KIAA1210, RAP1B, PCDH17, UNC13C, ZPBP2, SSBP3, FRMPD4, MAP3K7, VPS13B, GRK3, ZXDC, STK3, FAT4, TSKS, KIF3C, KBTBD8, CTNNA2, NUMB, NSMAF,
SYNPR, ZFP64, NR3C2, GCFC2, TMEM243, NRN1, TEX10, ZNF423, PCDH11X, BASP1, PLA2R1, PRR32, RELB, LUZP2, LRRN1, SPATA17, JAZF1, CCR4, RBM15, PCLO, ALK, CHMP2B, PSMD7, GMPR, TTYH3,
ALG10B, POLQ, ARHGAP24, PDS5A, SORCS2, ZBTB49, VCX, PDZRN4, PRKG1, ABCC12, PRR20E, GRM8, KLK3, EXOC6, CAPN10, P2RY10, ZNF225, SACS, ZFP42, DTHD1, PLXNA4, YES1, GSC, UBR1, SH3BP5,
AADACL4, ZNF318, TOMM70, SLC38A8, TLE1, TJP2, GRIP1, DDX4, OLFM4, ZNF182, PRRC2C, ZFAT, GRAMD1B, GIGYF2, ABCC8, RGMB, PRR20A, MALRD1, SRP54, GRB14, ZNF395, METTL4, FAP, MFHAS1, CYB5D1,
KBTBD12, CDHR3, ACADM, C8A, DHRS7B, DIRAS2, KCNK10, NOBOX, SEMA5B, MUSK, FRAS1, ALG1L1P, ST6GALNAC5, ADGRE3, TBL1X, CLYBL, EPHA3, C7orf25, TLL1, C16orf95, NMUR1, MYO18B, PSD3, CAAP1, CLNK,
RERE, ITSN1, DLGAP1, ZNF354A, FANK1, RAP1GDS1, ST18, ACTRT1, SPTSSB, KIF24, PXDN, GRM1, HSDL2-AS1, VSTM2A, WWOX, NCOR1, RANBP17, PYDC2, FBN2
